Disease: familial cold autoinflammatory syndrome 1
Species: Xenopus tropicalis
Database: Alliance of Genome Resources disease annotations
Description: A familial cold autoinflammatory syndrome characterized by autosomal dominant inheritance that has material basis in heterozygous mutation in the NLRP gene on chromosome 1q44.
Identifier: DOID:0090062
Synonyms: CAPS1; CRYOPYRIN-ASSOCIATED PERIODIC SYNDROME 1; FCAS1
Parent terms: is a autosomal dominant disease; is a familial cold autoinflammatory syndrome
Evidence codes: IEA electronic annotation

Associated genes (6):
- LOC100486737 (NACHT, LRR and PYD domains-containing protein 4): implicated via orthology, IEA based on Nlrp3 (Mmu)
- LOC100491706 (NACHT, LRR and PYD domains-containing protein 14): implicated via orthology, IEA based on NLRP3 (Hsa), Nlrp3 (Mmu)
- LOC100493406 (NACHT, LRR and PYD domains-containing protein 12): implicated via orthology, IEA based on Nlrp3 (Mmu)
- LOC108644478 (NACHT, LRR and PYD domains-containing protein 14): implicated via orthology, IEA based on NLRP3 (Hsa), Nlrp3 (Mmu)
- nlrp12 (NACHT, LRR and PYD domains-containing protein 12): implicated via orthology, IEA based on NLRP3 (Hsa), Nlrp3 (Mmu)
- nlrp3l (NACHT, LRR and PYD domains-containing protein 3 like): implicated via orthology, IEA based on NLRP3 (Hsa)
